Organism: Mus musculus
Source: Alliance of Genome Resources curated wild-type expression
Aspect: anatomical structure

Genes expressed here (26):
- Anxa8 (annexin A8): (TS28, immunohistochemistry) PMID:17082908
- Arf4 (ARF GTPase 4): (TS23, RNA in situ) PMID:21267068
- Asprv1 (aspartic peptidase, retroviral-like 1): (TS28, immunohistochemistry) PMID:16837463
- Axin2 (axin 2): (TS21, RNA in situ) PMID:32878924
- Braf (B-Raf proto-oncogene, serine/threonine kinase): (TS28, immunohistochemistry) PMID:28973166
- Cdh1 (cadherin 1): (TS26, immunohistochemistry) PMID:7493641
- Epcam (epithelial cell adhesion molecule): (TS28, immunohistochemistry) PMID:26989172
- Fosl2 (fos-like antigen 2): (TS24, immunohistochemistry) PMID:7700631; (TS21, RNA in situ) PMID:7700631; 3 more
- Gja1 (gap junction protein, alpha 1): (TS28, immunohistochemistry) PMID:26989172; (TS26, immunohistochemistry) PMID:26989172; 2 more
- Gpx2 (glutathione peroxidase 2): (TS21, RNA in situ) PMID:21323725
- Hoxa11 (homeobox A11): (TS24, RNA in situ) PMID:7789268
- Hoxa11os (homeobox A11, opposite strand): (TS24, RNA in situ) PMID:7789268
- Krt10 (keratin 10): (TS28, immunohistochemistry) PMID:16837463; (TS28, immunohistochemistry) PMID:30323305
- Krt14 (keratin 14): (TS28, immunohistochemistry) PMID:30323305
- Krt15 (keratin 15): (TS27, immunohistochemistry) PMID:21373883
- Lgr5 (leucine rich repeat containing G protein coupled receptor 5): (TS21, RNA in situ) PMID:32878924
- Lrig1 (leucine-rich repeats and immunoglobulin-like domains 1): (TS28, immunohistochemistry) PMID:30323305; (TS28, knock-in reporter) PMID:30323305
- Lypd3 (Ly6/Plaur domain containing 3): (TS26, immunohistochemistry) PMID:21339181; (TS24, immunohistochemistry) PMID:21339181; 2 more
- Mki67 (antigen identified by monoclonal antibody Ki 67): (TS27, immunohistochemistry) PMID:16287482; (TS23, immunohistochemistry) PMID:16287482; 2 more
- Msi1 (musashi RNA-binding protein 1): (TS23, immunohistochemistry) PMID:16287482
- Mst1 (macrophage stimulating 1 (hepatocyte growth factor-like)): (TS23, RNA in situ) PMID:21267068
- Neat1 (nuclear paraspeckle assembly transcript 1 (non-protein coding)): (TS28, RNA in situ) PMID:21444682
- Serpinb5 (serine (or cysteine) peptidase inhibitor, clade B, member 5): (TS23, RNA in situ) PMID:21267068
- Tacstd2 (tumor-associated calcium signal transducer 2): (TS26, immunohistochemistry) PMID:26989172; (TS28, immunohistochemistry) PMID:26989172; 2 more
- Trp63 (transformation related protein 63): (TS21, RNA in situ) PMID:32878924
- Wnt5b (WNT family member 5B): (TS21, RNA in situ) PMID:32878924

Structure: stomach proventricular region epithelium
Identifier: EMAPA:17629
Parent terms: is a stomach epithelium; part of stomach proventricular region; part of stomach proventricular region mucosa
